# TCONS_00026907

Organism: Homo sapiens
Source: LncTarD

Positively regulated targets (1):
- ELK1 (ETS transcription factor ELK1): Cervical cancer, ceRNA(miR-203), cancer progression(+);prognosis(-); PMID 28544557
